# embryonic foregut morphogenesis (GO:0048617)

Organism: Mus musculus
Source: miEAA, GO Annotations indirect mature

microRNAs (45):
- mmu-miR-1a-3p
- mmu-miR-140-5p
- mmu-miR-741-3p
- mmu-miR-669a-3p
- mmu-miR-434-3p
- mmu-miR-1b-3p
- mmu-miR-9-5p
- mmu-miR-1912-3p
- mmu-miR-24-3p
- mmu-miR-425-5p
- mmu-miR-15a-5p
- mmu-miR-466f-3p
- mmu-miR-466q
- mmu-miR-210-3p
- mmu-miR-126a-5p
- mmu-miR-203-5p
- mmu-let-7b-5p
- mmu-miR-362-3p
- mmu-miR-18b-5p
- mmu-miR-669o-3p
- mmu-miR-136-5p
- mmu-miR-23b-3p
- mmu-miR-185-5p
- mmu-miR-17-5p
- mmu-miR-23b-5p
- mmu-miR-129-5p
- mmu-miR-497b
- mmu-miR-27a-3p
- mmu-miR-200a-3p
- mmu-miR-18a-5p
- mmu-miR-410-3p
- mmu-miR-344d-3p
- mmu-miR-690
- mmu-miR-1892
- mmu-miR-680
- mmu-miR-324-3p
- mmu-miR-27b-3p
- mmu-miR-140-3p
- mmu-miR-7b-5p
- mmu-miR-669c-3p
- mmu-miR-344e-3p
- mmu-miR-467f
- mmu-miR-669a-3-3p
- mmu-miR-503-5p
- mmu-miR-329-3p
